Organism: Danio rerio
Source: FishEnrichr library Phenotype GeneRIF Predicted zscore
Set type: genes predicted for the term from their co-expression with genes already linked to it

Genes (77):
nkx2.7 neurog1 col4a5 dag1 amotl2a hdac1 pard6gb lamb1a ajuba dld ryk cxadr igf2bp1 znf503 col4a6 frem1b smarca4a hoxb1a epha4a nrarpa fzd7b id1 znf703 lfng ewsr1a
tfap2a pcdh18b cxcl12b ephb4a smo hoxd4a meis3 fgfr1a rarab fzd7a boc cemip2 plod1a ephb4b wnt5b cdh2 fbn3 gli2a ptch2 arf1 fbl apela col18a1a hcfc1a sec31a
fgf3 sulf1 her8a ssrp1a sae1 yap1 ackr3b alcamb notch3 etv4 dla atoh1a zbtb16a vangl2 gli2b nkx6-1 olig4 sox11a elavl1a greb1 ror2 gpc4 wls cdkn1ca dvl2
lama1 fras1

Gene list: midbrain hindbrain boundary neural tube
